# PMC9000999-Table1.DOCX-0-ABL1 ABL1

Organism: Homo sapiens
Source: Enrichr library Rummagene kinases
Set type: gene sets mined from supplementary tables of open-access papers
Resource: https://rummagene.com/

Genes (22):
- ASXL2 (ASXL transcriptional regulator 2)
- BCORL1 (BCL6 corepressor like 1)
- BORCS8-MEF2B (BORCS8-MEF2B readthrough)
- CD79A (CD79a molecule)
- CPA2 (carboxypeptidase A2)
- CUX1 (cut like homeobox 1)
- DDX41 (DEAD-box helicase 41)
- ETV6 (ETS variant transcription factor 6)
- GART (phosphoribosylglycinamide formyltransferase, phosphoribosylglycinamide synthetase, phosphoribosylaminoimidazole synthetase)
- GSTP1 (glutathione S-transferase pi 1)
- ITPA (inosine triphosphatase)
- KMT2A (lysine methyltransferase 2A)
- MEF2B (myocyte enhancer factor 2B)
- NOTCH1 (notch receptor 1)
- PAX5 (paired box 5)
- PNPLA3 (patatin like domain 3, 1-acylglycerol-3-phosphate O-acyltransferase)
- ROBO1 (roundabout guidance receptor 1)
- SF1 (splicing factor 1)
- SOX11 (SRY-box transcription factor 11)
- STAG2 (STAG2 cohesin complex component)
- TNFAIP3 (TNF alpha induced protein 3)
- USH2A (usherin)

Study: PMC9000999
